Organism: Homo sapiens
Source: Enrichr library Cancer Cell Line Encyclopedia
Set type: genes highly expressed in a cancer cell line relative to other lines
Resource: https://portals.broadinstitute.org/ccle/home

Genes (65):
KISS1 CFAP69 PHF1 LOC100292680 ERAL1 COL7A1 P4HA3 LRRC2 FLJ31104 KRT34 MAFK SPX LOC401317 RNF216 SH3BGR FLJ35024 DDX31 OOEP TRIM48 IL31RA SYCP2L FOXK1 ANKLE2 ENTR1 PAPPA
DGKD IL11 DDX43 KIRREL3 CRTAM LOC284080 ULK1 HAS1 SUPT5H LTBP4 CLTCL1 IRX4 THAP2 LOC100507557 SCARA5 LOC100133190 MEOX1 LITATS1 DPY19L1P1 HHIPL2 KCNJ12 TTC29 LOC100506267 LTF NCF2
HDAC4 ZNF225 DRC11 SNHG28 KRT17 IL20RB BTG4 BEAN1 ZFP42 GTPBP2 PLA2G4C NUFIP2 ZNF224 RELB SMIM43

Gene set: LXF289 LUNG
